mmu04340 Hedgehog signaling pathway
Mus musculus, miEAA, miRWalk Pathways mature

microRNAs (25):
mmu-miR-106b-5p, mmu-miR-124-3p, mmu-miR-125b-5p, mmu-miR-149-5p, mmu-miR-15a-5p, mmu-miR-16-5p, mmu-miR-17-5p, mmu-miR-181a-5p, mmu-miR-190a-5p, mmu-miR-206-3p, mmu-miR-20a-5p, mmu-miR-24-3p, mmu-miR-26a-5p, mmu-miR-297a-5p, mmu-miR-30e-5p, mmu-miR-324-5p, mmu-miR-326-3p, mmu-miR-340-5p, mmu-miR-362-5p, mmu-miR-425-5p, mmu-miR-466h-5p, mmu-miR-541-5p, mmu-miR-758-3p, mmu-miR-7b-5p, mmu-miR-9-5p
